Gene set: PMC7613740-EMS124720-supplement-Suppplementary Tables.xlsx-S6 Immune Evasion signature-Table S6 Genes Comprising IES Displayed As RTT Vs NTT Up And Downregualted Seperately
Species: Homo sapiens
Database: Enrichr library Rummagene signatures
Study: PMC7613740
Set type: gene sets mined from supplementary tables of open-access papers
Resource: https://rummagene.com/

Labelled up (142):
ITGA6, ARHGAP6, NEFM, LGALS7B, BLTP3B, ADRA2A, SLC14A1, CSGALNACT1, DISP2, CCBE1, PTGS1, IL11, SHC2, ESD, KLHL1, EMB, SRPX2, JAM2, CACNA2D1, GPC1, SIN3B, S100A6, DUSP9, GEM, ANK3,
LMO4, PKN3, RAB31, PRNP, SEC11C, TBX3, PLXNA4, TMEM65, SYN1, GDPD1, NOL4L, LGALS7, WWOX, BMP2, ABTB3, SGK1, GREM1, ERC2, PTK7, BEAN1, PRSS12, GPRC5B, SELENOF, TM2D1, MAMDC2,
FBXO32, BDNF, MAN2A1, HMGA2, ENOX1, LIN7A, POLR2M, MYZAP, ACSL6, CPE, NUDCD2, TNC, ATP6V0D2, COL27A1, SDC1, TMEM179, RAB15, TCEAL8, COMMD3, GRIK2, XYLT1, LRP12, MASTL, DNAI3, CSGALNACT2,
SMAP1, LRATD1, CTSB, PPP1R14B, RBM3, NANOS1, PLAT, SEMA3A, CHST11, BZW2, DACH1, ITGB3, PLS3, ISM1, HGF, TMEM45A, ADSS1, NETO2, JADE1, MMP10, SLC6A8, ANO1, EFNA1, PTGES, PDGFRA,
ADGRG6, GREB1, TMED3, OCIAD2, FAM78B, STK39, LRRC8D, C1GALT1, INHBB, SPP1, SLC16A11, SLITRK6, HMCN1, SASH1, NEO1, TWIST2, NR1D1, LBH, ST3GAL5, IGFBP4, TMEM132B, FHL2, EML5, PMAIP1, PXDC1,
PPM1L, NDST3, TMEM100, GOT1, RFTN2, TSHZ1, KIF17, MMP3, GCOM1, VPS37B, CDH6, TMEM47, PGM1, PLA2G7, PCDHB16, MTCL1, WNT10A
